Gene set: Amyloid beta-Peptides
Species: Homo sapiens
Database: Enrichr library PhenGenI Association 2021
Set type: genes mapped to variants associated with a trait
Resource: https://www.ncbi.nlm.nih.gov/gap/phegeni

Genes (20):
- APOE (apolipoprotein E)
- APOC1 (apolipoprotein C1)
- ADAM7 (ADAM metallopeptidase domain 7)
- NMTRV-TAC1-1 (nuclear-encoded mitochondrial tRNA-Val (TAC) 1-1)
- EDIL3 (EGF like and discoidin domains 3)
- RBBP4P6 (RBBP4 pseudogene 6)
- MTND3P7 (MT-ND3 pseudogene 7)
- RPL3P11 (ribosomal protein L3 pseudogene 11)
- LOC388942
- NEFM (neurofilament medium chain)
- PELO (pelota mRNA surveillance and ribosome rescue factor)
- ARID1B (AT-rich interaction domain 1B)
- CASC18 (cancer susceptibility 18)
- ATP5PDP3 (ATP synthase peripheral stalk subunit d pseudogene 3)
- EFNA5 (ephrin A5)
- PSAT1P4 (phosphoserine aminotransferase 1 pseudogene 4)
- TOMM40 (translocase of outer mitochondrial membrane 40)
- RPS17P11 (ribosomal protein S17 pseudogene 11)
- FBXL17 (F-box and leucine rich repeat protein 17)
- NECTIN2 (nectin cell adhesion molecule 2)
